Organism: Homo sapiens
Source: Probes & Drugs

Targets (4):
- DFR1: biochemical pActivity 7.51
- DHFR (dihydrofolate reductase): inhibitor, modulator; biochemical pActivity 8.52; cellular pActivity 8.7; drug target
- FOLA: biochemical pActivity 9.21
- GLI1 (GLI family zinc finger 1): biochemical pActivity 5.55

Compound: PIRITREXIM
